Decreased circulating insulin-like growth factor-binding protein acid labile subunit concentration
Homo sapiens, Human Phenotype Ontology gene annotations

The concentration of insulin-like growth factor-binding protein acid labile subunit in the blood circulation is below the lower limit of normal.

Identifier: HP:0045046
Synonyms: Acid-labile subunit deficiency; Decreased insulin-like growth factor-binding protein complex acid labile subunit concentration; Decreased insulin-like growth factor-binding protein complex acid labile subunit level; Decreased insulin-like growth factor-binding protein complex acid labile subunit level in blood; Decreased levels of acid labile subunit; Reduced insulin like growth factor binding protein acid labile subunit level
Parent terms: is a Abnormal circulating insulin-like growth factor-binding protein acid labile subunit concentration

Genes with this phenotype in their diseases (2):
- IGFALS (insulin like growth factor binding protein acid labile subunit): Short stature due to primary acid-labile subunit deficiency (ORPHA:140941, very frequent); short stature due to primary acid-labile subunit deficiency (OMIM:615961, 1/1)
- STAT5B (signal transducer and activator of transcription 5B): Laron syndrome with immunodeficiency (ORPHA:220465, frequent)
